Organism: Mus musculus
Source: TransmiR v3, literature

Activated microRNAs (1):
- mmu-mir-138: HT-22, ChIP, Luciferase reporter assay; PMID 35796190

Transcription factor: Foxo4 (forkhead box O4)
